Set: protein localization to Golgi apparatus (GO:0034067)
Species: Drosophila melanogaster
Database: FlyEnrichr library GO Biological Process GeneRIF Predicted zscore
Set type: genes predicted for the term from their co-expression with genes already linked to it

Genes (10):
aop, Cdc42, CycY, drk, Lam, Pabp2, Pak3, Src42A, Vang, vimar
